# alpha-1,4-glucosidase activity

Organism: Gallus gallus
Source: Gene Ontology annotations
Aspect: molecular function
Evidence codes: IBA biological aspect of ancestor; IEA electronic annotation

Catalysis of the hydrolysis of terminal, non-reducing alpha-(1->4)-linked alpha-D-glucose residues with release of alpha-D-glucose.

Genes annotated directly (6):
- MGAM (maltase-glucoamylase (alpha-glucosidase)): enables, IEA; IBA
- SI (sucrase-isomaltase): enables, IEA; IBA
- SIIL (sucrase-isomaltase, intestinal-like): enables, IEA
- GANC (glucosidase alpha, neutral C): enables, IBA
- GAA (alpha glucosidase): enables, IBA; IEA
- GAA2 (alpha glucosidase 2): enables, IBA

Identifier: GO:0004558
Parent terms: is a alpha-glucosidase activity
